Compound: MRL-CB1-NC
Species: Homo sapiens
Database: Probes & Drugs

Targets (24):
- GABRG2 (gamma-aminobutyric acid type A receptor subunit gamma2): biochemical pActivity 5.78
- GABRG1 (gamma-aminobutyric acid type A receptor subunit gamma1): biochemical pActivity 5.78
- GABRB2 (gamma-aminobutyric acid type A receptor subunit beta2): biochemical pActivity 5.78
- SLC6A3 (solute carrier family 6 member 3): biochemical pActivity 6.12
- HTR2A (5-hydroxytryptamine receptor 2A): biochemical pActivity 5.74
- ADRA2B (adrenoceptor alpha 2B): biochemical pActivity 5.77
- ADRB3 (adrenoceptor beta 3): biochemical pActivity 5.95
- GABRP (gamma-aminobutyric acid type A receptor subunit pi): biochemical pActivity 5.78
- CNR1 (cannabinoid receptor 1): biochemical pActivity 7.49
- GABRE (gamma-aminobutyric acid type A receptor subunit epsilon): biochemical pActivity 5.78
- OPRD1 (opioid receptor delta 1): biochemical pActivity 5.85
- HTR2C (5-hydroxytryptamine receptor 2C): biochemical pActivity 7.66
- GABRA2 (gamma-aminobutyric acid type A receptor subunit alpha2): biochemical pActivity 5.78
- GABRA1 (gamma-aminobutyric acid type A receptor subunit alpha1): biochemical pActivity 5.78
- GABRA4 (gamma-aminobutyric acid type A receptor subunit alpha4): biochemical pActivity 5.78
- GABRD (gamma-aminobutyric acid type A receptor subunit delta): biochemical pActivity 5.78
- ADRA2C (adrenoceptor alpha 2C): biochemical pActivity 5.0
- GABRB3 (gamma-aminobutyric acid type A receptor subunit beta3): biochemical pActivity 5.78
- GABRA5 (gamma-aminobutyric acid type A receptor subunit alpha5): biochemical pActivity 5.78
- GABRQ (gamma-aminobutyric acid type A receptor subunit theta): biochemical pActivity 5.78
- GABRG3 (gamma-aminobutyric acid type A receptor subunit gamma3): biochemical pActivity 5.78
- GABRA6 (gamma-aminobutyric acid type A receptor subunit alpha6): biochemical pActivity 5.78
- GABRA3 (gamma-aminobutyric acid type A receptor subunit alpha3): biochemical pActivity 5.78
- GABRB1 (gamma-aminobutyric acid type A receptor subunit beta1): biochemical pActivity 5.78
